Organism: Mus musculus
Source: Enrichr library KEGG 2019 Mouse
Set type: genes taking part in a curated pathway
Resource: https://www.kegg.jp/

Genes (66):
Map2k2, Ddb2, Hras, Bad, Mapk3, Sos2, Stat5b, Stk4, Akt2, Rb1, Stat3, Pik3ca, Tgfa, E2f1, Plcg2, Eml4, Rassf1, Mapk1, Cdk6, Bax, Braf, Fhit, Cdkn2a, Prkcg, Egfr,
Raf1, Rxrg, Alk, Plcg1, Kras, Araf, Jak3, Prkcb, Pik3r3, Gadd45a, Rxra, Pik3r2, Pik3cb, Pik3cd, Egf, Akt1, Bak1, Prkca, Map2k1, Akt3, Rarb, Gadd45g, Gadd45b, E2f2, Foxo3,
Polk, Stat5a, Cdk4, Cdkn1a, Grb2, Rassf5, Nras, E2f3, Casp9, Rxrb, Sos1, Pdpk1, Trp53, Ccnd1, Pik3r1, Erbb2

Gene list: Non-small cell lung cancer
